# nad+ adp-ribosyltransferase activity

Organism: Homo sapiens
Source: Harmonizome dataset GO Molecular Function Annotations 2015
Set type: molecular function

Catalysis of the reaction: NAD+ + (ADP-D-ribosyl)(n)-acceptor = nicotinamide + (ADP-D-ribosyl)(n+1)-acceptor. (Gene Ontology, GO_0003950)

Genes (26):
- ART5 (ADP-ribosyltransferase 5)
- PARP16 (poly(ADP-ribose) polymerase family member 16)
- TIPARP (TCDD inducible poly(ADP-ribose) polymerase)
- ART1 (ADP-ribosyltransferase 1)
- SIRT6 (sirtuin 6)
- PARP15 (poly(ADP-ribose) polymerase family member 15)
- ART3 (ADP-ribosyltransferase 3 (inactive))
- PARP1 (poly(ADP-ribose) polymerase 1)
- SIRT5 (sirtuin 5)
- PARP8 (poly(ADP-ribose) polymerase family member 8)
- SIRT4 (sirtuin 4)
- PARP12 (poly(ADP-ribose) polymerase family member 12)
- TNKS (tankyrase)
- PARP9 (poly(ADP-ribose) polymerase family member 9)
- PARP2 (poly(ADP-ribose) polymerase 2)
- PARP3 (poly(ADP-ribose) polymerase family member 3)
- SIRT2 (sirtuin 2)
- ZC3HAV1 (zinc finger CCCH-type containing, antiviral 1)
- PARP10 (poly(ADP-ribose) polymerase family member 10)
- PARP6 (poly(ADP-ribose) polymerase family member 6)
- PARP4 (poly(ADP-ribose) polymerase family member 4)
- PARP14 (poly(ADP-ribose) polymerase family member 14)
- TNKS2 (tankyrase 2)
- SIRT1 (sirtuin 1)
- PARP11 (poly(ADP-ribose) polymerase family member 11)
- SIRT3 (sirtuin 3)

Link: http://amigo.geneontology.org/amigo/term/GO:0003950
